Kinase: MAP3K9 (mitogen-activated protein kinase kinase kinase 9)
Species: Homo sapiens
Database: KEA3, STRING.bind library
Content: physical partners from STRING

Interacting proteins (13):
MAGI3 SGK3 PDPK1 DLG5 BIRC6 GRID2IP CASK CYLD LNX1 A1BG-AS1 PDZD2 IGDCC3 PATJ
